Organism: Homo sapiens
Source: miEAA, miRTarBase mature

microRNAs (1):
- hsa-miR-124-3p

microRNA set: TMEM128
